ZMAT1 (zinc finger matrin-type 1)
Homo sapiens, ChEA3 tissue library, all tissues

Content: genes co-expressed with the factor in samples of this tissue

Co-expressed genes (300):
SYT5, EMC10, USH1G, ENOX1, ASTE1, PTMAP1, RPSAP36, PIH1D2, COX7CP1, CECR2, TCEAL4, GOLGA8A, CHD9, RP11-452G18.1, FABP5P11, PBRM1, AL590762.6, CEP250, UPF2, ANKRD36, RBAK-RBAKDN, CCDC40, NXNL1, AC138645.2, JHY,
RPL14P5, RP1-281H8.3, ZFP69, PGM5P2, ZBTB8B, FLACC1, ZC3H6, RP11-283C24.2, FIMP1, RP11-241J12.3, PABPC1P10, MORN3, H3P16, PPIAP1, CCDC88A, ZBTB7C, NEK5, EVI5, RP11-531F16.3, SH3GL1P1, GRIP1, PFDN4, GPR6, RPSAP24, BNIP3P1,
RP11-318G8.2, RP11-83J16.3, RP11-383J24.2, GEMIN6, OLA1P3, SLC6A7, TCAF1, KIF5C, GNG4, OR7E94P, TCEAL2, LHX2, TMEM35A, SANBR, KIF1B, RPL17P37, RPS2P52, CALY, DNALI1, RP11-3K24.2, CCDC149, ENKD1, PSME3IP1, TTC9B, TSLIG3C,
IQCN, PRDM16, APBA1, FRMPD1, RP4-591B8.2, KLHDC1, CTNND2, KAT6B, RP11-255B23.1, CAMSAP3, CFAP184, ANKRD20A7P, DIRAS1, RP11-631M6.2, RP11-51L5.2, RP11-591L14.1, STK38, KLHL17, MRPS21P3, GATAD1, SOX12, SCD5, PNISR, SCAMP5, AC024937.4,
SAMD3, OR6K1P, DENND6B, RP11-463O9.1, ANKRD20A1, LPAL2, CACNG4, NEDD4L, HS3ST6, MORN4, DPYSL4, WNK3, RSPH3, SPINK9, XPNPEP1, ZBTB20, BORCS5, FOXG1, KNDC1, ZFP28, POU3F3, RP4-796I17.5, RP4-800G7.2, CACNA1D, FRK,
ZNF713, AP006285.1, AP006285.2, UBXN4, CASP16P, CELF5, KIAA0408, CTD-2515H24.1, RPL36P2, MTCO2P2, ISLR2, LUC7L3, GABRG3, GALNT16, DOCK8-AS1, PHF14, PDCD7, SH2D6, AC093166.1, RP11-618K16.4, MAP6, AC105342.1, CEP126, MAB21L3, RTF1,
JMY, CEP170, ZNF620, RPSAP39, HOGA1, RP11-58E21.1, ACYP2, REEP2, MCF2L2, ID4, KPNA5, WDR93, SORCS2, RP11-290L7.5, MTND3P25, LRIG2, NDUFS5P3, FAXC, KMT2A, RP11-339B9.1, BOC, GNRHR2, SHROOM2, UCHL1, EFNA3,
PTN, RAB9A, CHRM5, ENHO, RPL17P25, DYNC2I1, DRC8, PPIAP26, RP5-1052M9.1, LRRC27, IGSF1, RP11-452K20.1, ODCP, ANKRD12, RP11-379B18.1, CFAP263, SLFN12L, SALL3, GSG1, KCNJ14, SRRM3, NIPBL, RUFY2, RP11-270M14.1, RPS27P14,
CDH12, RPL34P21, SPIRE2, CFAP221, ROCK1, FAM221A, AC111200.2, PAK5, IL11RA, SRGAP3, TCTN1, RPS24P16, ADAMTSL3, PCDHB13, HECW1, CHCHD2P7, ANKRD20A3P, ZNF542P, ZIK1P1, ZNF90P3, PXMP4, GDF11, CDKN2D, TTLL7, RP11-111M22.2,
RP5-1097F14.1, SPP2, ZNF570, RP11-4M23.4, JAM2, AC069154.4, MAGI2, TARBP1, DRAXIN, ZSCAN18, CCDC122, VWA5B1, RPS4XP20, ZNF785, RP11-157L10.1, DNER, GOLGA2P5, SRSF11, RP11-346C16.1, TTC3, MOAP1, RP11-466F5.3, TUBA1A, HERC2P8, MBD5,
WDFY2, RP11-419N10.5, INTU, AC007383.6, CCR9, FAM9C, PRPF38B, PCED1A, DAPK2, SNRPD2P1, CH17-5A7.1, HERC2P5, RP11-230C9.1, MRPS17P1, NCMAP, MSI2, C6orf141, SGSM1, RP11-266I3.1, MIGA1, ELFN1, ANKRD36B, NCAN, SENP7, BTBD9,
RPS6KA5, PPP1R17, RP11-81A1.3, RP11-648O15.1, SCAPER, RSU1P2, PCDHB14, CENPUP2, MNT, DELEC1, ZNF99, MAP3K19, KIF3A, NGLY1, ARMCX4, RUFY3, RP11-497H16.7, RP11-295P9.13, CDK20, GAP43, NCAM1, BICDL1, RP11-507E23.1, MOK, CABP4
